Organism: Sus scrofa
Source: Gene Ontology annotations
Aspect: cellular component
Evidence codes: IBA biological aspect of ancestor

Genes annotated directly (2):
- NOC4L (nucleolar complex associated 4 homolog): part of, IBA
- NOP14 (NOP14 nucleolar protein): part of, IBA

GO term: Noc4p-Nop14p complex
A heterodimer associated with precursors of the eukaryotic small ribosomal subunit, including the 90S preribosome; involved in small subunit biogenesis.
Identifier: GO:0030692
Synonyms: Nop7 complex; Nop7 subcomplex
Parent terms: is a Noc complex; part of 90S preribosome; part of preribosome, small subunit precursor
